Organism: Sus scrofa
Source: TISSUES (Jensen lab), experiments channel; confidence from 1 to 5 (part 3 of 3)
Aspect: BrendaTissueOBO
Further genes annotated only to more specific terms: 1688

Genes annotated directly: confidence 0, FAANG, continued:
GRAMD1B, ZNF777, ARL9, PEX10, FAM114A1, STAC2, ZNF84, TMEM268, FBXO17, LOC100738050, TCTN2, LOC100155572, NAALAD2, CORO6, SLC35B4, FRY, MOGS, BCO2, PATJ, RHBDL3, PHTF1, SCAMP1, ASL, EFHD1, SLC46A2,
NEDD4L, SPHK1, LRP2, LOC100626048, HEY1, STK39, BAALC, F12, DPH1, LOC100523526, PAK6, CD28, BAIAP3, ARMC5, TMCC3, NEU3, P2RX7, MEIS3, DDX28, KCNH2, ATP6V0A1, RPS6KA5, MVB12B, YBX2, PPM1L,
ERBB2, CDC42EP1, OTOR, NDUFAF6, CCDC159, CHST4, NEK8, LRP8, UST, TMEM231, FKBPL, PPARG, TRIM45, C19orf47, NLRP3, ADGRA3, SLC30A4, RPGRIP1, PGM2L1, BICD2, ZNF575, AFAP1L1, BCL2L12, PTPRS, HAPLN3,
LOC100623035, SERPINB8, SMAD6, DDX60, PIK3R1, ARL13B, CCDC125, MACROH2A2, SEC16B, FJX1, HSD11B1L, EME1, ANGPT1, PGM3, SEL1L3, THAP9, NFIA, PLEKHH3, RASL12, DMP1, NUMBL, TMED1, KCNIP3, ASCC2, ELN,
ADAMTS1, ALKBH2, LYSMD1, DCT, TJAP1, FAM162B, LOC100516039, PEX11A, NID2, TRIM62, RNF217, PIP5K1C, GPT, ZNF800, CLPB, MAP3K8, ZBTB38, PPM1J, EPHX2, PRTFDC1, WDR37, ADCY9, DOP1B, TNNC1, TNFSF15,
CUEDC1, IFNG, IFT54, PPWD1, I3LSR8_PIG, SFI1, GPATCH2, SLC12A6, LHFPL2, ITGA2, SYT7, GAB2, ZNF606, PLAUR, TBC1D2, PPP1R3D, MKS1, PLXNB1, FLYWCH2, LOC102164731, SNCB, SLC2A8, AGAP1, POC1B, RCCD1,
DNAJC9, HOXB9, SLC25A23, APOC2, TDRD10, SLC18B1, MYL11, BBS10, FANCM, NFIX, RUSC2, STC1, ZBTB3, NECAP1, TAF1C, GLIS2, MRPL53, HEYL, IFT172, ZSWIM3, HIGD1B, ZNF566, ACP2, TMEM144, MAGI1,
XKR5, RAB19, MPST, AGTR1, STAT4, PSORS1C2, REM2, AOX1, SEC31B, FZD7, PLCB1, TMEM151B, TBC1D19, ACAP3, F1S987_PIG, CDC25C, NEGR1, PRKCI, CEP97, PHYHD1, SLC39A8, LOC100737823, TUSC1, SDR39U1, ESAM,
TNFRSF18, LRATD2, ZNFX1, YARS2, WDR83, HOXD13, COL5A1, NEDD9, KIF24, LOC100511639, PTBP2, TMEM63B, SOX13, SLC68A1, CHN1, SIRT5, AMIGO1, EPHA1, CD70, LOC100736569, DSP, TRIM65, ITIH3, SPATA24, EXD2,
TEDC2, LOC100627089, CCSER1, GOLGA1, PEAK1, LOC100737821, IFT81, SLC22A15, LIX1, DUSP12, PM20D2, ZDHHC6, HS3ST1, BCAS1, XPR1, F1SL35_PIG, SULT2B1, FGD6, ITIH4, LNX2, RSPH3, SH3RF1, BICC1, F2RL1, TCAF1,
HERC5, LOC100516355, ULK4, MERTK, BAIAP2, RHBDD3, PHACTR3, RNFT2, DDR2, MAP2, F1RMA5_PIG, DMAC1, SPICE1, TLE1, RWDD3, ZNF691, CD274, ABHD5, ST7, GFRA1, CASP8AP2, DFFB, ATP8B1, C11orf74, FHDC1,
ATXN1, KMT5B, ZNF804A, ORC1, SLC26A2, INPP5K, LOC100626247, HDAC4, DOK4, HOMER2, ADARB1, CCDC24, CEP162, ZNF668, DENND2A, ZNF791, RAB23, VANGL2, PEX12, FAM151B, OBSL1, CTNS, TM6SF1, FGF2, LMBR1,
LCORL, ABCC10, LOC100513741, XCR1, CHI3L2, PRRG2, LOC102165642, MYBPC2, PARP12, SNX16, CTIF, ZNF236, FAP, UTS2, ST8SIA5, MAP3K13, SLC22A3, ZNF383, UPF3A, IL23R, GRK4, DCUN1D4, CALHM2, PCGF1, KBTBD3,
TOPAZ1, RAB11FIP5, SUMF2, AMOTL1, C15H2orf69, SYNE1, MFAP2, ITPKC, ATP10A, GPX8, CATSPERG, CKAP4, LOC100152428, IFT27, PRKAR1B, EPG5, PRKAB2, NUMB, HIC2, IL21, LOC100738508, PTPN21, SCN2B, FKRP, CDH13,
ARHGAP10, TPCN2, ARG2, TTC21B, ZDHHC2, FAM174B, RAP1GAP2, ATP23, EDNRB, TAC4, ZNF397, UNKL, TMEM67, BBS9, ZBTB39, TRPC3, SOX17, PLCB4, FOXJ2, KCTD18, ZFAND2A, PPT1, DMPK, ADAMTS6, SH3PXD2B,
F1S2L9_PIG, PPP1R12B, NKX3-1, ZDHHC17, KLHL29, ERI2, PTCH1, OIP5, GPAM, FIZ1, FAM135A, CHRNB1, CHGA, AP5B1, CFB, SANBR, TBPL1, MREG, ZBTB47, ZBTB49, C19orf12, RHPN2, CCN3, TUBGCP4, LOC100621389-6,
ASPA, PRKAA1, ALDH5A1, AK1, PUS3, SLC67A2, APAF1, JAG2, ZNF568, LIN7B, ABHD15, POU2F1, ENSSSCP00000017960, GALC, ACOX2, TSPAN18, NUDT6, SLC35B1, HLF, RCAN2, TRPM2, ATP1B2, SLC14A1, CLEC12A, SNAPC5,
HAGHL, ZFAT, CASZ1, ZNF25, CDC42BPG, FBLIM1, ZNF10, LRRC24, MAP2K6, TTC9, FLT3, EMC7, LARP6, TCHP, CTDSPL, TMEM181, ZNF235, ADHFE1, PPP1R3B, C1QTNF6, TMEM209, TLCD3A, TMEM138, ROBO4, OGFOD2,
DAG1, TCTN1, GDF11, PRELID2, SLC9A5, KLK1, EMCN, ZNF367, MMP15, RPSA, KLHL42, ZNF689, DTWD2, SGSH, SLC4A8, PHGDH, SRD5A1, SYNGR1, PDRG1, RASGRP4, RECK, EGFLAM, CHAC2, FAM184A, A0A286ZNZ8_PIG,
TMEM216, ASPHD2, KLHDC8B, EFCAB7, FANCA, DBN1, ALDH3B1, CAPSL, CYP2J34, DDB2, FAM180A, JPH2, DNAJC27, NOL12, LOC100302368, SLC31A2, MIGA1, ADAMTS9, MRAS, AMDHD1, ZNF628, RUMY1, TTYH1, IQCE, ADGRG6,
FAM149A, LOC110255283, NKX2-3, CLIP2, OSBPL5, KCTD17, HSBP1L1, NOP56, AGPAT4, SLC29A3, CARD10, SPDL1, CUX2, TFB1M, SLC35E3, F1S6U2_PIG, CEP89, METTL16, EXOC3L1, GEMIN2, AGTPBP1, LOC100523964, I3L7W9_PIG, TRAF7, SCARF2,
PLEKHM3, USP54, MYO1D, EPDR1, LOC102158088, SLC27A6, DEPDC7, TF-2, LOC100124654, DBR1, GUCY1A1, ALPK2, ABTB3, FBXL6, POMT2, CXCL2, SEMA3G, GHR, BRMS1L, PTGIR, PAPLN, AAK1, FMO2, EGR3, FKBP14,
LOC100625890, TRIM32, SLC1A4, REV3L, HAVCR2, PTER, TTC7B, DAAM2, HTRA2, MYO10, PHYKPL, KCNK5, NFATC4, PDCD2L, PKN3, PACSIN1, STAC3, LARGE1, F1RKN1_PIG, PIDD1, ZSWIM1, BCDIN3D, ACCS, LOC102167001, MSX1,
LETM2, LOC100627067, DIP2C, C16orf58, DCBLD2, PTPN23, GPD1, FFAR2, HOXB3, RELN, MYL1, DNAL4, MAP3K7, NCS1, COL7A1, FAM131B, FAM43B, SCMH1, MSANTD2, GALNT12, FMO5, TAL1, BATF2, NRP2, FRRS1,
CHI3L1, SNORC, SEMA3B, CTNNBIP1, BACE1, ITGA9, PSRC1, TUBD1, EVI5, FITM2, LOC100625662, VASH2, EHF, PLCD3, RAB3A, TUSC3, DZIP3, TMEM234, HOXD4, LAG3, NMNAT2, KANK1, DUSP28, RANBP10, TMEM62,
KCNJ8, ENTPD5, CX3CR1, TXK, LOC100158011, PRX, SOBP, TMEM126A, YOD1, ACOT4, ARHGAP28, SHPK, SLC6A3, MLKL, IGF2BP3, AFG2A, RUNDC3A, GATA2, TLN2, FAM13A, ASPH, IGSF6, KIF1B, ADAT1, IGDCC4,
EMP2, TANC1, SACK1D, SLC27A4, KIAA0513, LOC102161330, AGMO, MTARC1, COBLL1, SLC36A4, SLC37A3, PCDH7, ZNF213, ETNK2, IRX3, ZNF782, ZCCHC4, PLEKHA7, CSDC2, ENTR1, CCDC81, I3L9Z6_PIG, KIF3C, DTNA, ISLR,
UPK3BL2, LOC100512285, FBXO32, SPOCK1, PROM1, SAC3D1, CEP131, GTPBP2, DCAKD, DLG5, METTL27, ATP9A, I3LKY7_PIG, KCTD1, LRP12, PC, PLEKHS1, TMEM92, VEGFA, TBC1D16, SRRD, KIF3A, ZFYVE16, GFI1B, PLEKHB1,
UEVLD, SNX32, PIP5K1B, TRIM14, CYP2B6B, FDXR, CRYBG3, VANGL1, CNKSR3, PREX2, SLIT3, TRIM36, CTRL, TBX2, ADCY4, SDCCAG8, TFEC, ABCA6, PLOD2, GDPD5, GRB14, ADAMTS15, ALG14, KLHL22, ECHDC3,
MBP, TLR3, F1RTU6_PIG, NTRK3, TMEM41B, METTL24, RGMB, DMXL2, SDR42E1, INKA2, EPHB4, ZDHHC1, FAM216A, HORMAD1, CASR, PIGF, STARD4, P3H2, MMP9, PBLD, ZNF423, PRRG4, MAFF, USP32, CABYR,
IL17D, P2RY14, ATP2B4, ROBO1, NLRX1, SGPP2, RERGL, DRC4, CYB561, SUSD1, RASGEF1A, UNC5B, CCRL2, FUZ, DBP, SRP14, CXADR, ADORA2A, RBM47, MYZAP, PER2, CLCF1, A0A5G2R9S5_PIG, NME4, METTL15,
CDCP1, SLC25A35, ABCC3, CDKN2A, A0A5G2R5T8_PIG, AQP11, CGNL1, LOC100154423, ZSCAN31, E2F5, SLC10A7, IGSF9B, C20orf194, DNM1, TEX30, SEMA4C, KCNE1, BRSK1, THBS2, ZSWIM4, ZNF667, CCR10, SNX7, NEXN, ADAT2,
SPON1, CPXM1, ZFHX3, SMAD5, KDM2B, LRIG1, CPB2, LOC100520117, PLEKHA5, CTH, LOC100621701, CHPF, ZNF496, ADCY5, MYOZ2, CNNM4, BBX, ZNF783, PIGS, ZKSCAN8, ZNF26, CAP2, DCHS1, LOC100739480, UPK1B,
MTHFR, PANX1, FAM234B, MFAP5, C19orf38, NDUFC2, TRPC1, SESN2, GPHN, PRR19, TRPT1, C5orf49, HSD11B2, IRAG1, SPEF2, RND2, HMG20A, CLCN6, ETV2, RAD54B, PIH1D2, NRXN1, POU6F1, ZNF268, OXR1,
CHST3, WWC2, RAB34, PRKG1, ADGRG5, SLC45A4, TMEM74, POLL, C12orf66, LOC100517502, ZNF703, C1orf53, SPATA7, CROCC, LOC100627762, GFOD1, FAM161A, PLLP, SAMD13, PCDH17, NEURL3, MTSS2, ADAMTSL2, PTPN13, COL17A1,
APOM, VEGFC, ATCAY, DNAJC16, FAM227B, XKR8, DNMT3L, LIPE, P4HA2, MMAB, HELB, HOXB6, CPNE4, KCNJ1, TMEM145, POU2F3, NPAS2, CAMK1D, LRIG3, GPRC5C, ZFP69B

Genes annotated directly: confidence 2, FAANG (1624):
A0A286ZHX0_PIG, A0A286ZL89_PIG, A0A286ZS34_PIG, A0A286ZUD7_PIG, A0A287ATV8_PIG, A0A287B4H3_PIG, A0A287BKE9_PIG, A0A287BQ31_PIG, A0A287BQU9_PIG, A0A480K168_PIG, A0A5G2QKX6_PIG, A0A5G2QKY7_PIG, A0A5G2QSM7_PIG, A0A5G2R9C4_PIG, A0A5G2RNA6_PIG, A2M, ABHD17A, ABI1, ABLIM1, ABR, ABRACL, ACADM, ACAP1, ACAT1, ACBD6,
ACIN1, ACKR1, ACO2, ACOT13, ACP1, ACP5, ACSF2, ACTA2, ACTG2, ACTN4, ACTR2, ACTR3, ADD1, ADD3, ADGRE5, ADH5, ADI1, ADNP, AFTPH, AGFG1, AHCY, AICDA, AIF1, AIP, AKAP13,
AKIRIN1, AKR1A1, AKR1B1, AKT2, ALDH9A1, AMD1, ANAPC11, ANAPC16, ANKRD10, ANKRD13A, ANP32A, ANP32E, ANXA11, ANXA2, ANXA5, ANXA6, ANXA7, AP1M1, AP2M1, AP2S1, AP3B1, AP3M1, APBB1IP, APEX1, APH1A,
API5, APP, AQP3, ARCN1, ARF1, ARF3, ARF6, ARGLU1, ARHGAP15, ARHGAP17, ARHGAP25, ARHGAP30, ARHGAP45, ARHGDIB, ARHGEF1, ARHGEF18, ARHGEF2, ARID1A, ARL2, ARL5A, ARL6IP1, ARL6IP5, ARL6IP6, ARL8B, ARPC1A,
ARPC1B, ARPC3, ARPC4, ARPC5, ARPC5L, ARRB1, ARRB2, ARRDC2, ASF1B, ATAD1, ATF4, ATF6B, ATG3, ATP1B3, ATP2A3, ATP5F1A, ATP5F1B, ATP5F1D, ATP5F1E, ATP5IF1, ATP5MC1, ATP5MC3, ATP5ME, ATP5MG, ATP5MK,
ATP5PB, ATP5PO, ATP6V0C, ATP6V0E1, ATP6V1E1, ATP6V1F, ATXN2L, AUP1, AURKB, BABAM1, BAD, BAG1, BAG6, BANK1, BASP1, BAX, BAZ1B, BCL2A1, BCL6, BCL7C, BCLAF1, BECN1, BID, BLNK, BLOC1S1,
BLOC1S6, BNIP3L, BORCS7, BPNT1, BRD2, BRD7, BRIX1, BRK1, BSG, BTG1, BUB3, BUD23, BUD31, BYSL, BZW1, C18orf21, C1QA, C1QC, C2H11orf58, C2H1orf35, C3, C4A, C5H12orf57, C6orf62, C7,
C9orf78, CAB39, CACYBP, CALCOCO2, CALD1, CALM1, CALM3, CALR, CANX, CAP1, CAPG, CAPN1, CAPNS1, CAPRIN1, CAPZA1, CAPZB, CASC3, CASP6, CAST, CAT, CAV1, CBX3, CBX4, CCDC124, CCDC50,
CCDC59, CCL19, CCL2, CCL5, CCNB1, CCNG1, CCNI, CCNL1, CCNL2, CCR7, CCT2, CCT3, CCT4, CCT5, CCT6A, CCT7, CCT8, CCZ1, CD1.1, CD164, CD19, CD1D, CD2, CD209, CD22,
CD247, CD27, CD2AP, CD2BP2, CD36, CD37, CD3D, CD3E, CD3G, CD40, CD44, CD47, CD48, CD5, CD53, CD55, CD59, CD6, CD63, CD68, CD69, CD79A, CD79B, CD84, CD86,
CD8A, CD96, CDC25B, CDC34, CDC37, CDC42, CDC42SE1, CDC42SE2, CDC45, CDCA7, CDK1, CDK2AP1, CDK2AP2, CDK9, CDKN1B, CDV3, CELF2, CERS2, CFD, CHCHD2, CHCHD3, CHD3, CHD4, CHMP2A, CHMP3,
CHMP4B, CHRAC1, CHTOP, CHURC1, CIB1, CINP, CIRSR, CISD2, CLDND1, CLEC14A, CLEC2D, CLEC3B, CLEC4G, CLK1, CLK2, CLN5, CLNS1A, CLPTM1, CLPTM1L, CLTC, CMAH, CMTM7, CNDP2, CNN2, CNN3,
CNOT1, CNOT2, CNOT6L, CNOT7, CNP, CNPY3, CNTF, COL3A1, COMMD3, COMT, COPB2, COPE, COPG1, COPS2, COPS4, COPS5, COPS8, COPS9, COPZ1, CORO1A, COX17, COX19, COX4I1, COX5A, COX5B,
COX6A1, COX6B1, COX7A1, COX7A2, COX7A2L, COX7C, COX8A, COXFA4, CPNE1, CPT1A, CREB3, CREG1, CRKL, CRLF3, CSDE1, CSE1L, CSK, CSNK1A1, CSNK1G2, CSRP1, CSTB, CTDSP2, CTNNB1, CTRC, CTSA,
CTSB, CTSC, CTSH, CTSS, CTSV, CTSW, CTSZ, CUEDC2, CUL1, CUTA, CWC15, CXCL10, CXCL12, CXCL13, CXCL14, CXCL16, CXCL9, CXCR4, CXCR5, CYB561A3, CYB5A, CYB5B, CYB5R3, CYCS, CYFIP2,
CYRIB, CYSTM1, CYTH1, CYTIP, CZIB, DAD1, DAPL1, DAPP1, DARS1, DAZAP1, DAZAP2, DBI, DBNL, DCAF8, DCTN5, DCTPP1, DDB1, DDX17, DDX21, DDX39B, DDX6, DEGS1, DEK, DERL1, DGKZ,
DHFR, DHRS3, DHX15, DHX9, DIAPH1, DLD, DNAJA1, DNAJA2, DNAJC10, DNAJC7, DNASE1L3, DNASE2, DNM2, DNMT1, DOCK2, DOCK8, DOCK9, DPM1, DPY30, DRAP1, DSTN, DUS1L, DUSP1, DUSP11, DUSP2,
DUT, DYNLL1, DYNLL2, DYNLRB1, DYNLT1, E2F4, EAF2, EAPP, ECE2, ECRG4, EDF1, EEF1D, EFTUD2, EGFL7, EHD1, EIF1, EIF1B, EIF2A, EIF2S2, EIF3A, EIF3D, EIF3E, EIF3G, EIF3I, EIF3J,
EIF3K, EIF3L, EIF3M, EIF4A1, EIF4A2, EIF4E2, EIF4EBP1, EIF4G1, EIF4G2, EIF4G3, EIF4H, EIF5A, EIF6, ELAVL1, ELF1, ELK3, ELL3, ELOB, ENG, ENO1, ENPP2, ENSA, EPAS1, EPB41, EPS15,
ERAP1, ERAP2, ERBIN, ERGIC1, ERH, ERP29, ESD, ETF1, ETFA, ETFB, ETHE1, ETS1, EVI2B, EVL, EWSR1, EXOC1, EXOC2, EZR, F1RWB7_PIG, F1SHL4_PIG, F1SMF9_PIG, F1STC2_PIG, F1STV2_PIG, FABP5, FAM102A,
FAM120A, FAM162A, FAM32A, FAM3C, FAM53B, FARSB, FBL, FCAMR, FCER1G, FCGR2B, FCGRT, FCHSD2, FCN2, FERMT3, FGD2, FGD3, FGL2, FH, FIS1, FKBP1A, FKBP2, FKBP3, FKBP4, FKBP5, FKBP8,
FLOT1, FMNL1, FNBP1, FNBP4, FNTA, FOLR1, FOXO1, FUBP1, FUS, FUT8, FXR1, FXYD5, FYB1, FYN, G3BP1, G3BP2, GABARAPL2, GALNT1, GANAB, GCSAM, GDI2, GGNBP2, GGTA1, GHSR, GID8,
GIMAP4, GIMAP6, GLMP, GLRX, GLRX3, GLS, GLT8D1, GLUL, GM2A, GMFG, GMNN, GNA13, GNAI2, GNAI3, GNG10, GNG2, GOLPH3L, GON7, GORASP2, GPANK1, GPBP1, GPBP1L1, GPI, GPR183, GPSM3,
GPX4, GRAP, GRB2, GRK2, GRN, GSK3A, GTF2A2, GTF2E2, GTF2F1, GTF2F2, GTF2I, GUK1, GUSB, GYG1, H1-3, H2AZ1, H2BC5, H3-3A, HADH, HADHA, HADHB, HAT1, HCLS1, HCST, HDAC2,
HDGF, HECA, HERPUD1, HHEX, HIF1A, HIGD2A, HINT1, HIP1R, HK1, HLA-DOB, HMCES, HMGB1, HMGB2, HMGN3, HMOX2, HNRNPA0, HNRNPA1, HNRNPA2B1, HNRNPA3, HNRNPAB, HNRNPC, HNRNPD, HNRNPDL, HNRNPF, HNRNPH2,
HNRNPH3, HNRNPK, HNRNPL, HNRNPM, HNRNPR, HNRNPUL1, HNRNPUL2, HP1BP3, HPF1, HSF4, HSP90AA1, HSP90AB1, HSP90B1, HSPA4, HSPA5, HSPA8, HSPA9, HSPD1, HSPE1, HTATIP2, HUS1, HVCN1, HYPK, I3LDX9_PIG, I3LK97_PIG,
I3LKJ7_PIG, I3LTW5_PIG, ICAM3, ID2, IDH2, IER3IP1, IFI30, IFI44L, IFITM1, IFNGR1, IGFBP4, IGFBP7, IKZF3, IL16, IL17RA, IL18, IL27RA, IL33, IL4R, IL7R, ILF2, ILF3, ILK, ILRUN, IMMT,
ING1, ING4, INPP5B, INPP5D, INPPL1, IPO5, IPO7, IQGAP1, IRAG2, IRF1, IRF2, IRF3, IRF5, IRF8, IRF9, ISCU, ITGA1, ITGA4, ITGAL, ITGB1, ITGB2, ITGB7, ITM2B, ITM2C, IVNS1ABP,
JAK1, JAK3, JAML, JCHAIN, JMJD1C, JPT1, JUNB, K7GLM8_PIG, K7GMK8_PIG, KARS1, KDELR1, KDM1B, KDM2A, KHDRBS1, KHSRP, KIAA0040, KLC1, KLHL6, KLRK1, KMT2E, KPNA2, KPNB1, KRTCAP2, KXD1, LAMP1,
LAMTOR3, LAMTOR4, LAP3, LAPTM4A, LAPTM5, LAT2, LCK, LCP2, LDHA, LDHB, LDHB-2, LEF1, LENG8, LGALS1, LIMD2, LIMS2, LIPA, LITAF, LMAN2, LMNB1, LMO2, LNPEP, LOC100512195, LOC100513346, LOC100513863,
LOC100514323, LOC100517129, LOC100517166, LOC100519098, LOC100519177, LOC100520401, LOC100521680, LOC100524239, LOC100524873, LOC100524999, LOC100621287, LOC100621521, LOC100627283, LOC100737265, LOC100737981, LOC100738479, LOC102159861, LOC102160313, LOC102162486, LOC102163533, LOC102165761, LOC110258323, LOC110259374, LPXN, LRCH4,
LRP10, LRPAP1, LRPPRC, LSG1, LSM14A, LSM2, LSM3, LSM5, LSM7, LUC7L3, LY6G5B, LY9, LY96, LYAR, LYL1, LYN, LYPLA1, M6PR, MACF1, MACROH2A1, MADCAM1, MAGOH, MAK16, MAN2B1, MANF,
MAP1LC3B, MAP2K2, MAP3K1, MAP4K1, MAPK1, MAPK14, MAPKAP1, MAPRE1, MAPRE2, MARCHF7, MARCKS, MARCO, MAT2A, MAT2B, MATR3, MAX, MAZ, MBD2, MBNL1, MCL1, MCM4, MDH1, MDK, ME2, MEA1,
MEAF6, MED4, MEF2C, MFGE8, MGAT1, MGP, MGST3, MICOS10, MIEN1, MIF, MKI67, MLF2, MNDA, MOB3A, MOB4, MORF4L1, MOV10, MRPL1, MRPL11, MRPL18, MRPL20, MRPL24, MRPL28, MRPL3, MRPL30,
MRPL40, MRPL42, MRPL45, MRPL49, MRPS10, MRPS15, MRPS21, MRPS24, MRPS25, MRPS33, MRPS34, MRPS6, MRPS7, MRTO4, MSH4, MSMB, MTA2, MTCH1, MTDH, MTHFD1, MYBL1, MYBL2, MYC, MYH11, MYL12A,
MYL9, MYLIP, MYO1G, MYO9B, MZB1, NAA50, NABP1, NAGK, NAP1L1, NAP1L4, NAPA, NARS1, NCF1, NCF4, NCKAP1L, NCL, NCSTN, ND6, NDFIP1, NDFIP2, NDRG1, NDUFA10, NDUFA12, NDUFA13, NDUFA2,
NDUFA3, NDUFA8, NDUFA9, NDUFAB1, NDUFB1, NDUFB3, NDUFB4, NDUFB5, NDUFB6, NDUFB7, NDUFB8, NDUFB9, NDUFS2, NDUFS3, NDUFS4, NDUFS5, NDUFS6, NDUFS7, NDUFV2, NECAP2, NEDD8, NEIL1, NELFCD, NET1, NFATC3,
NFE2L2, NFKBIA, NFYC, NHERF1, NHP2, NIBAN1, NIFK, NKG7, NME1, NME2, NONO, NOP53, NOP58, NOPCHAP1, NPC2, NPM3, NR1H2, NR1H3, NRBP1, NSA2, NSUN2, NT5C2, NTAN1, NUB1, NUCB1,
NUCKS1, NUDC, NUDCD3, NUDT21, NUGGC, NUMA1, NUP210, NXF1, OAT, OAZ1, ODC1, OGA, OLA1, OPTN, ORMDL2, OSBPL9, OSTC, OSTF1, OTUB1, OXA1L, PA2G4, PABPN1, PACS1, PACSIN2, PAF1,
PAFAH1B1, PAFAH1B2, PAIP1, PAIP2, PAK2, PAPOLA, PARK7, PARM1, PARP1, PARP2, PARVG, PAX5, PBX2, PCBP1, PCBP2, PCLAF, PCMT1, PCNA, PCNP, PDCD10, PDCD4, PDCD5, PDCD6IP, PDCL3, PDE6D,
PDHB, PDIA3, PDIA4, PDIA6, PDK1, PEA15, PEBP1, PECAM1, PEF1, PEPD, PEX19, PFDN1, PFDN2, PFDN5, PFDN6, PFKP, PGAM1, PGD, PGLS, PHB2, PHC2, PHF11, PIGC, PIK3AP1, PIP4K2A,
PITPNB, PITPNM1, PJA2, PKM, PKN1, PLA2G7, PLAC8, PLCG2, PLD3, PLEKHA2, PLEKHB2, PLEKHJ1, PLEKHO1, PLTP, PNISR, PNKP, PNN, PNRC1, PNRC2, POLD4, POLDIP2, POLE3, POLR1A, POLR1D, POLR2E,
POLR2G, POP7, POU2AF1, PPA1, PPIB, PPIH, PPIL2, PPIL3, PPM1B, PPM1G, PPP1CA, PPP1CB, PPP1CC, PPP1R14B, PPP1R18, PPP1R9B, PPP2CA, PPP2R1A, PPP2R5A, PPP2R5C, PPP4R2, PPP4R3A, PPP4R3B, PPP5C, PPP6C,
PPP6R1, PRCP, PRDX1, PRDX2, PRDX3, PRDX5, PRELID1, PRKACA, PRKAR1A, PRKCD, PRKCSH, PRKD3, PRMT1, PRORP, PRPF19, PRPF8, PRR13, PRRC2A, PRRC2B, PRRC2C, PRXL2A, PSAP, PSENEN, PSIP1, PSMA1,
PSMA2, PSMA3, PSMA5, PSMB1, PSMB3, PSMB4, PSMB6, PSMB7, PSMC1, PSMC3, PSMC5, PSMC6, PSMD11, PSMD13, PSMD14, PSMD4, PSMD6, PSMD7, PSMD8, PSME1, PSME2, PSME3, PSMG4, PTBP1, PTBP3,
PTEN, PTGES3, PTK2B, PTMS, PTP4A1, PTPN1, PTPN11, PTPN2, PTPN6, PTPRC, PTPRCAP, PTS, PTTG1, PTTG1IP, PUF60, PXDC1, QKI, R3HDM2, RAB10, RAB11B, RAB14, RAB1A, RAB24, RAB2A, RAB3IP,
RAB5A, RAB7A, RAB8A, RAB8B, RABAC1, RABGAP1L, RAC2, RAD21, RAD23A, RAD23B, RAE1, RAF1, RALGDS, RALY, RAMP2, RAN, RANBP1, RANBP3, RAP1A, RAPGEF1, RASGRP1, RASGRP2, RASGRP3, RASSF2, RASSF5,
RBBP4, RBL2, RBM17, RBM38, RBM39, RBM42, RBM5, RCC2, RCSD1, RDX, REEP5, REPS1, RETREG2, RETREG3, REX1BD, RFC1, RFC2, RFC3, RFTN1, RFX5, RFXANK, RGS1, RGS2, RHEB, RHOA,
RHOB, RHOC, RHOF, RHOG, RHOH, RILPL2, RIPK1, RIPOR2, RNASEH2C, RNASEK, RNASET2, RNF10, RNF114, RNF125, RNF146, RNF149, RNF38, RNF4, RNF5, RNPS1, ROCK1, ROMO1, RPA3, RPF1, RPIA,
RPL15, RPL18, RPL18A, RPL22L1, RPL26L1, RPL32, RPN1, RPN2, RPS15, RPS6KA1, RRAGA, RRM1, RRM2, RSL1D1, RSRC1, RSRC2, RSRP1, RTF2, RTN3, RTRAF, RWDD1, S100A10, S1PR1, S1PR2, SAE1,
SAFB, SAMSN1, SAP18, SAP30L, SAR1A, SAR1B, SARAF, SARNP, SARS1, SBDS, SBF1, SCAF11, SCAND1, SCARB2, SCIMP, SCPEP1, SDCBP, SDF4, SDHB, SDHD, SEC11A, SEC11C, SEC13, SEC31A, SEC61B,
SEC61G, SEC62, SELENOF, SELENOK, SELENOP, SELL, SEM1, SEMA4D, SEMA7A, SEPTIN1, SEPTIN2, SEPTIN7, SEPTIN9, SERBP1, SERINC1, SERP1, SERPINB9, SERPINE1, SERPINF1, SERPING1, SERPINH1, SET, SF3A3, SF3B1, SF3B2,
SF3B3, SF3B4, SF3B6, SFT2D1, SGK1, SGTA, SH3BP5, SH3GL1, SH3GLB1, SHISA5, SIPA1, SIT1, SKA2, SKAP1, SKIC8, SLA-11, SLA-6, SLA-DMA, SLA-DMB, SLA-DOA, SLA-DRB1, SLAMF6, SLAMF7, SLC25A3, SLC44A2,
SLIRP, SMAP2, SMARCA2, SMARCA4, SMARCA5, SMARCB1, SMARCD2, SMARCE1, SMC3, SMC4, SMC6, SMG7, SMIM14, SMIM15, SMIM7, SMN1, SNAPIN, SND1, SNF8, SNRNP200, SNRNP40, SNRNP70, SNRPA, SNRPA1, SNRPC,
SNRPD1, SNRPD2, SNRPD3, SNRPE, SNRPF, SNRPG, SNU13, SNW1, SNX10, SNX14, SNX2, SNX3, SNX5, SOD1, SON, SORL1, SPARC, SPARCL1, SPCS1, SPCS2, SPCS3, SPI1, SPNS1, SPTAN1, SQSTM1,
SRGN, SRI, SRP68, SRPRA, SRRM2, SRRT, SRSF1, SRSF10, SRSF11, SRSF2, SRSF3, SRSF4, SRSF5, SRSF6, SRSF7, SRSF9, SS18, SSB, SSBP3, SSR1, SSR2, SSR3, SSRP1, SSU72, ST13,
ST6GAL1, ST6GALNAC4, STARD7, STAT1, STAT2, STAT3, STAU1, STIP1, STK11, STK17A, STK17B, STMN1, STMN2, STRADB, STRAP, STRN4, STT3A, STT3B, STUB1, STX16-NPEPL1, STX7, STXBP2, STXBP3, SUCLG1, SUCLG2,
SUGP2, SUMO2, SUMO3, SUN2, SUPT16H, SUPT4H1, SUPT5H, SWAP70, SYF2, SYK, SYNCRIP, SYVN1, TAB2, TAF10, TAF15, TAF1D, TAF7, TAGLN, TAGLN2, TALDO1, TAX1BP1, TBC1D10C, TBCA, TCEA1, TCERG1,
TCF7, TCP1, TERF2IP, TES, TGFB1, TGFBR2, TGM2, THOC7, THRAP3, THY1, TIAL1, TIMD4, TIMM8B, TIMP2, TKT, TLN1, TLR1, TMA7, TMBIM6, TMCO1, TMED10, TMED2, TMED9, TMEM106C, TMEM131,
TMEM154, TMEM230, TMEM258, TMEM273, TMEM50A, TMEM59, TMEM9B, TNFAIP8, TNFRSF1A, TNIP1, TOMM22, TOMM6, TOMM7, TOP1, TOP2A, TOP2B, TOPBP1, TP53, TP53I11, TPD52, TPI1, TPM1, TPM2, TPM4, TPR,
TPT1, TPX2, TRA2A, TRA2B, TRAM1, TRAPPC5, TRAT1, TRBV19, TRIAP1, TRIR, TRMT112, TRPC4AP, TSG101, TSPAN3, TSPO, TTC1, TUBA1A, TUBA4A, TUBB, TUFM, TUT7, TXN, TXNDC12, TXNDC17, TXNIP,
TXNL1, TYK2, TYMS, TYROBP, UBALD2, UBAP1, UBD, UBE2C, UBE2E2, UBE2H, UBE2I, UBE2J1, UBE2L3, UBE2N, UBE2Q1, UBE2T, UBE2V1, UBE2V2, UBL5, UBLCP1, UBP1, UBQLN1, UBXN1, UBXN11, UBXN4,
UCP2, UFC1, UFD1, UQCR10, UQCRC1, UQCRQ, USF1, USF2, USP1, USP10, USP7, UTP11, VAMP8, VAPB, VAV1, VCAM1, VCP, VDAC1, VDAC2, VEGFB, VIM, VPS28, VPS4B, VPS72, WAC,
WASF2, WASHC3, WASHC5, WBP11, WBP2, WDFY4, WDR55, WDR76, WDR82, WDR83OS, WIPF1, WNK1, WSB1, WTAP, XBP1, XPO1, XPO6, XRCC6, XRN2, YBX1, YIPF5, YKT6, YPEL3, YPEL5, YWHAB,
YWHAH, YWHAQ, YWHAZ, ZBED5, ZBTB22, ZC3H11A, ZC3H12D, ZC3H14, ZCCHC17, ZFAND3, ZFAND6, ZFP36L1, ZFP36L2, ZGPAT, ZMAT2, ZNF146, ZNF207, ZNF22, ZNF277, ZNF428, ZNF638, ZNF706, ZRANB2, ZYX

Genes annotated directly: confidence 3, FAANG (108):
- HMGN2 (high mobility group nucleosomal binding domain 2)
- RPL27A (ribosomal protein L27a)
- RPL8 (ribosomal protein L8)
- NUDT3 (nudix hydrolase 3)
- RPS6 (ribosomal protein S6)
- RPL13A (ribosomal protein L13a)
- ND5 (NADH dehydrogenase subunit 5)
- RPL11 (ribosomal protein L11)
- RPL6 (ribosomal protein L6)
- SLA-DQB1 (swine leukocyte antigen complex, class II, DQ beta 1)
- ARPC2 (actin related protein 2/3 complex subunit 2)
- CYTB (cytochrome b)
- RPS28 (ribosomal protein S28)
- RPL12 (ribosomal protein L12)
- GNAS (GNAS complex locus)
- RPS2 (ribosomal protein S2)
- LOC100624077 (uncharacterized LOC100624077)
- RPL22 (ribosomal protein L22)
- HLA-DRA
- RPLP2 (ribosomal protein lateral stalk subunit P2)
- PTMA (prothymosin alpha)
- EEF1G (eukaryotic translation elongation factor 1 gamma)
- SLA-2 (swine leukocyte antigen complex, class I, member 2)
- RPL23 (ribosomal protein L23)
- CLU (clusterin)
- RPLP1 (ribosomal protein lateral stalk subunit P1)
- TMSB10 (thymosin beta 10)
- RPL10A (ribosomal protein L10a)
- NOP10 (NOP10 ribonucleoprotein)
- RPS29 (ribosomal protein S29)
- CFL1 (cofilin 1)
- EEF1A1 (eukaryotic translation elongation factor 1 alpha 1)
- ATP8 (ATP synthase F0 subunit 8)
- ND4 (NADH dehydrogenase subunit 4)
- RPL27 (ribosomal protein L27)
- RPS11 (ribosomal protein S11)
- RPL35 (ribosomal protein L35)
- APOE (apolipoprotein E)
- ND3 (NADH dehydrogenase subunit 3)
- RPS20 (ribosomal protein S20)
- FAU (FAU ubiquitin like and ribosomal protein S30 fusion)
- COX2 (cytochrome c oxidase subunit II)
- RPS27A (ribosomal protein S27a)
- RPL13 (ribosomal protein L13)
- RPS3A (ribosomal protein S3A)
- COX1 (cytochrome c oxidase subunit I)
- RPS19 (ribosomal protein S19)
- RPS23 (ribosomal protein S23)
- EIF3H (eukaryotic translation initiation factor 3 subunit H)
- ACTB (actin beta)
- NACA (nascent polypeptide associated complex subunit alpha)
- RPL29 (ribosomal protein L29)
- RPS24 (ribosomal protein S24)
- B2M (beta-2-microglobulin)
- UBB (ubiquitin B)
- RPS12 (ribosomal protein S12)
- RPS17 (ribosomal protein S17)
- EEF2 (eukaryotic translation elongation factor 2)
- ND4L (NADH dehydrogenase subunit 4L)
- CST3 (cystatin C)
- SLA-DQA (swine leukocyte antigen complex, class II, DQ alpha)
- ND1 (NADH dehydrogenase subunit 1)
- PFN1 (profilin 1)
- RPL4 (ribosomal protein L4)
- RPL7 (ribosomal protein L7)
- A0A5G2QBT0_PIG
- CCL21 (C-C motif chemokine ligand 21)
- SERF2 (small EDRK-rich factor 2)
- RPS5 (ribosomal protein S5)
- RPS9 (ribosomal protein S9)
- RPL19 (ribosomal protein L19)
- RPL24 (ribosomal protein L24)
- RPL36AL (ribosomal protein L36a like)
- BTF3 (basic transcription factor 3)
- FTH1 (ferritin heavy chain 1)
- LOC100624650 (large ribosomal subunit protein uL6 pseudogene)
- RPL5 (ribosomal protein L5)
- RPS16 (ribosomal protein S16)
- RPS13 (ribosomal protein S13)
- GAPDH (glyceraldehyde-3-phosphate dehydrogenase)
- RPS18 (ribosomal protein S18)
- RPS21 (ribosomal protein S21)
- LCP1 (lymphocyte cytosolic protein 1)
- RPL37 (ribosomal protein L37)
- PABPC1 (poly(A) binding protein cytoplasmic 1)
- RPL14 (ribosomal protein L14)
- RPS3 (ribosomal protein S3)
- FTL (ferritin light chain)
- RACK1 (receptor for activated C kinase 1)
- EEF1B2 (eukaryotic translation elongation factor 1 beta 2)
- RPL34 (ribosomal protein L34)
- RPS7 (ribosomal protein S7)
- PPIA (peptidylprolyl isomerase A)
- RPL17-C18orf32
- RPS8 (ribosomal protein S8)
- NPM1 (nucleophosmin 1)
- RPL26 (ribosomal protein L26)
- ATP6 (ATP synthase F0 subunit 6)
- RPS27 (ribosomal protein S27)
- RPL38 (ribosomal protein L38)
- RPL30 (ribosomal protein L30)
- ACTG1 (actin gamma 1)
- COX3 (cytochrome c oxidase subunit III)
- RPS25 (ribosomal protein S25)
- RPL3 (ribosomal protein L3)
- RPL37A (ribosomal protein L37a)
- ND2 (NADH dehydrogenase subunit 2)
- RPL21 (ribosomal protein L21)

Term: lymph node
Any of the rounded masses of lymphoid tissue that are surrounded by a capsule of connective tissue, are distributed along the lymphatic vessels, and contain numerous lymphocytes which filter the flow of lymph.
Identifier: BTO:0000784
Parent terms: is a lymphoid tissue; is a endocrine gland; part of immune system
Child terms with annotated genes: mesenteric lymph node (8558)
